Organism: Mus musculus
Source: MSigDB 2026.2.Mm, Mammalian Phenotype Ontology

Members (35):
- Plod2 (procollagen lysine, 2-oxoglutarate 5-dioxygenase 2)
- Impg2 (interphotoreceptor matrix proteoglycan 2)
- Gbf1 (golgi-specific brefeldin A-resistance factor 1)
- Plp2 (proteolipid protein 2)
- Nmnat1 (nicotinamide nucleotide adenylyltransferase 1)
- Eef1d (eukaryotic translation elongation factor 1 delta)
- Rhbdd1 (rhomboid domain containing 1)
- Sgpp2 (sphingosine-1-phosphate phosphatase 2)
- Muc2 (mucin 2)
- Tmco1 (transmembrane and coiled-coil domains 1)
- Kcnh6 (potassium voltage-gated channel, subfamily H (eag-related), member 6)
- Sel1l (sel-1 suppressor of lin-12-like (C. elegans))
- Reep6 (receptor accessory protein 6)
- Nwd1 (NACHT and WD repeat domain containing 1)
- Ccpg1 (cell cycle progression 1)
- Umod (uromodulin)
- Tmem258 (transmembrane protein 258)
- Clcc1 (chloride channel CLIC-like 1)
- Cel (carboxyl ester lipase)
- Copg1 (coatomer protein complex, subunit gamma 1)
- Selenov (selenoprotein V)
- Stim1 (stromal interaction molecule 1)
- Snap29 (synaptosomal-associated protein 29)
- Tmtc4 (transmembrane and tetratricopeptide repeat containing 4)
- Hgsnat (heparan-alpha-glucosaminide N-acetyltransferase)
- Erp44 (endoplasmic reticulum protein 44)
- Sidt2 (SID1 transmembrane family, member 2)
- Mpz (myelin protein zero)
- Rnf186 (ring finger protein 186)
- Col10a1 (collagen, type X, alpha 1)
- Pla2g6 (phospholipase A2, group VI)
- Ddi2 (DNA-damage inducible protein 2)
- Sec23a (SEC23 homolog A, COPII coat complex component)
- Creld2 (cysteine-rich with EGF-like domains 2)
- Prxl2a (peroxiredoxin like 2A)

Gene set: MP_INCREASED_ENDOPLASMIC_RETICULUM_STRESS
increase in the accumulation of misfolded or unfolded proteins in the endoplasmic reticulum lumen; this accumulation may be stimulated by genetic or environmental factors
Exact source: MP:0020354
